# levonordefrin

Organism: Homo sapiens
Source: DSigDB
Evidence: PubChem bioassay activity

Targets (6):
- ALOX15 (arachidonate 15-lipoxygenase): Potency 3.1623 uM
- EHMT2 (euchromatic histone lysine methyltransferase 2): Potency 1.5849 uM
- GAPDH (glyceraldehyde-3-phosphate dehydrogenase)
- HIF1A (hypoxia inducible factor 1 subunit alpha): Potency 0.5012 uM; Potency 3.1623 uM
- POLK (DNA polymerase kappa): Potency 0.7519 uM
- PTGER2 (prostaglandin E receptor 2)
